Organism: Homo sapiens
Source: miEAA, miRPathDB GO Molecular function mature

microRNAs (7):
hsa-miR-181a-5p, hsa-miR-221-3p, hsa-miR-335-5p, hsa-miR-6716-3p, hsa-miR-1-3p, hsa-miR-1245b-5p, hsa-miR-3142

microRNA set: calcium ion binding
